TG(20:1(11Z)/20:4(5Z,8Z,11Z,14Z)/20:4(8Z,11Z,14Z,17Z))
Homo sapiens, Harmonizome dataset HMDB Metabolites of Enzymes

Link: http://www.hmdb.ca/metabolites/HMDB50675
Set type: metabolite
Association: protein-metabolite associations by manual literature curation
Measurement: association by literature curation

Genes (34):
APOA1, APOE, MOGAT1, CPT1B, DGAT2, P4HB, APOA4, MTTP, MGLL, LIPF, PNPLA4, APOB, DGAT1, PNLIP, APOC3, PNLIPRP2, PLB1, CPT1A, PNLIPRP1, LIPG, CD36, CEL, MOGAT2, LIPE, LIPC,
LPL, SLC27A1, MOGAT3, APOA5, PNPLA3, CPT2, CETP, LIPA, CES1
